cyclic nucleotide metabolic process
Saccharomyces cerevisiae S288C, Gene Ontology annotations

The chemical reactions and pathways involving a cyclic nucleotide, a nucleotide in which the phosphate group is in diester linkage to two positions on the sugar residue.

Identifier: GO:0009187
Synonyms: cyclic nucleotide metabolism
Parent terms: is a nucleotide metabolic process
Child terms with annotated genes: cyclic nucleotide biosynthetic process (1); cyclic nucleotide catabolic process (1); cyclic purine nucleotide metabolic process (2)
Aspect: biological process
Evidence codes: IBA biological aspect of ancestor; IDA direct assay

Genes annotated directly (1):
- CPD1 (2',3'-cyclic-nucleotide 3'-phosphodiesterase): involved in, IDA PMID:10734185; IBA

Further genes annotated to more specific terms (2):
PDE1, CYR1
